r6 part of trigeminal transition zone
Mus musculus, Enrichr library Allen Brain Atlas

Set type: genes expressed above or below the brain average in a brain structure
Resource: http://www.brain-map.org/

Up-regulated or higher (301):
Slc6a4 Fance Polh Cisd2 Smc6 Kctd10 Sowahd Rpp14 Agps Hacd4 Pfdn2 Crygb Il1rl1 Dok4 Vsig10l Tlr7 Bpifc Osbpl6 Elmod2 C5ORF47 Atp6v1b1 Hspb8 Zfp37 Tlx1 Eya4
Fam171a2 Tmem102 Hars1 Pwwp3b Rhof Tasp1 Slc37a4 Cd4 Sdf2 Polm Pdgfd Glis2 Cr1l Gsc M6pr Sms C11ORF73 Spata16 Kctd15 Galk2 Eif1ad F13b Crygn Reep4 Rxrb
Gne Cdx2 Zfand5 Lsg1 Slc9a8 Ppfia1 Mrm1 Aqp9 Ankrd16 Itgb1 Gem Zcwpw2 Itgb3bp Igdcc3 Pld1 OR7C2 Hspb1 Cd55 Pomt1 Tmem207 Pfn3 Rarres1 Cep290 Syt3 Rnaseh2c
KIAA0895 Saxo6 Cpvl Dffa Plcd4 Fbln7 Rftn2 Fstl1 Scaper C10ORF10 Ccdc68 Fgd1 Dcp2 Serpine1 Mei1 Prune2 Lcor Ttk Ascl2 C9ORF50 Tmem245 Rtp1 Sack1e Bbs7 LOC101928761
Cd151 Tas1r3 Glrx Tm2d1 Btf3l4 Zmym1 Lin28a Phox2b St6galnac1 Esrp2 Pex14 Dap Tti2 Snip1 Pstpip2 Glud1 Nectin4 Ppp2r2b Tbc1d2 MAGEA11 C14ORF105 Garin2 Mrps2 Pepd CCT8L2
Casp9 Klf8 Hscb Tekt5 Usp25 Nck1 Zdhhc1 Tpp2 Evi2a Wdr81 Lck G6pc2 Cidec Adcy7 Ppl Itpr3 Nudt21 Bcl7b Pacrg Itgax CST9L Mrpl46 Fam120b Calcb Rbm11
Tsen15 Slc10a4 Lhx4 Popdc3 C2ORF47 P2ry2 Pemt Mettl14 Tspan32 Fchsd1 Zc3hc1 Msh4 C16ORF72 OR11A1 Hmgxb4 Mogs Jak1 Chat Sigmar1 Nutf2 Nup54 Ano10 Best2 Zfp511 Per3
Rgs19 Dok3 Mtap Rnaseh2a Itgb1bp2 Lrrc26 Mis18bp1 Epc2 Abca6 Abcc10 Ulk1 Eaf1 Qtrt2 Nudt7 Adam19 Sec14l4 Cpne3 N4bp2 Gpsm1 Tnni1 Ccr3 Gdf3 Pus7l Ppig Wdr59
Dusp22 Pax8 Ctse Sftpc Spr Dgat1 Krt13 C1ORF158 Cdx4 Gnat1 Esyt1 Kif5b Star Tmem238 Khk Pms2 Utp6 Pard6g C2cd2 Dis3l Chrna1 KIAA1919 B3gnt8 Mat1a Gsr
Rbak Cldn14 Isl1 Golt1a Bckdk Kcnq4 Kcnmb1 Adat2 Fchsd2 Nr1i3 Cfl2 Gpr157 Muc5b Tsks SI Gbx2 Slc25a34 TPD52L3 Slc39a11 Glyat Exosc3 Capn1 Pcbp3 Spdya Phospho1
Hoxc10 Nfkbiz Fermt3 C2cd3 Prcp Dmrt3 Mfsd8 Gys1 Scamp1 ZNF764 Dis3 Gyg1 Il7 Pigo Capn2 Noxo1 A4galt Tigd3 Adcy4 Aldh1a2 Trex2 Eefsec Sgpp1 Wrn Lrrc43
Rxfp2 C3ORF62 Xdh Itga3 Lgals1 Thnsl1 Kcnj14 Hsdl1 Med4 Tmem86b Tbc1d23 Bcam Erbb3 Dcaf10 Eci2 SERPINA3 Peli3 Polrmt Lgals8 Hdx Mef2b Hspb2 Asb17 Cd300c Plau
Abca5

Down-regulated or lower (300):
1700024G13Rik, Abca12, Abcb4, Dcc, Ablim3, Acox1, Adam30, Adamdec1, Adamts8, Adarb2, Adgrf1, Adsl, Agmo, Agr2, Agr3, Alkbh7, Alox12, Alpk3, Ankrd44, Apol6, Aqr, Arfgap2, Arl6ip5, As3mt, Asb11,
Bbs1, Bcl3, Bcl9, Bex4, Bpifb2, C10ORF71, C11ORF85, C11ORF91, C12ORF57, C16ORF96, C1ORF146, C20ORF141, C2cd4a, C2ORF73, C6ORF15, C8ORF76, C9ORF135, C9ORF43, Cabyr, Casp2, Casp7, Casz1, Catsperg2, Cby1, Ccdc134,
Ccdc17, Cdc42ep4, Cdc6, Cdh11, Cdk5rap3, Ces4a, Cgref1, Cimip2b, Cldn18, Cntnap3, Col8a1, Cpa3, Cpne5, Crip1, Crym, Cwf19l1, CXORF66, Cyb5r4, Cyp17a1, Cyp7b1, Cys1, Dapk1, Dapp1, Dcdc5, Dlgap3,
Dmbt1, Dmrta1, Dnajc4, Dpep2, Ebf2, Ebi3, Edn1, Ehd2, Elf1, Enoph1, Enpp3, Epor, Epsti1, Erg, Fam117b, Fam76a, Fam81b, Fancl, Fbxw4, Fcgbp, Fcgr2b, Fer1l5, Fmnl3, Fos, Fosb,
Frmpd2, Fsd1l, Fxyd1, Garin1b, Gas2l1, Gata3, Gdf2, Gnpnat1, Gpc4, Gpr20, Gpr4, Gpr55, Gprc6a, Gstm1, Gsx1, Gtf2a1, Gtf3a, Gucy1b1, Hipk2, Hnf4g, Hoxa6, Hoxa7, Hoxb1, Hpdl, Hyal4,
Id2, Ifitm3, Ifne, Igfbp1, Igsf1, Il22ra1, Il4, Jam2, Kcne3, Kcng3, KIAA2018, Klf6, Klrb1, Kprp, Lama4, Lamp3, Lcn10, Lcn6, Lgr6, Lipc, LOC101929327, Lrrc10, Lrrc15, Lrrc38, Lrrc3b,
Lrrc8d, Ly6g6c, Lyg2, Lypd3, Lzic, Mageb18, Maob, Mast3, Mcm3, Mdm4, Mov10l1, Mpped2, Mpzl3, Mrpl1, Mrpl14, Mylpf, Myo1b, Myod1, Myom3, Mzf1, Neurl2, Nfya, Nhlh2, Nlrc5, Nos3,
Npas2, Npff, Nr2c2, Opn1mw, Opn3, Or11h6, Or4m1, Or51i2, Or52i2, Or56a4, Osgep, Oxgr1, Pamr1, Pcca, Pcdha2, Pcdhga6, Pcdhga7, Pdx1, Pnliprp2, Polr3f, Ppp1r3b, Pprc1, Prf1, Prox1, Prrc1,
Prss33, Psmb10, Ptprn2, Ptpru, Pudp, Rai14, Rd3, Rfx2, Rgs8, Rin1, Rnase9, Zfp36, Rnf186, Rpl30, RSPH3, Rtl6, Sap30bp, Scn7a, Sdr16c5, Selenov, Sema3g, Sema6c, Sergef, Serpina7, Serpinb13,
Sestd1, Setbp1, Sap130, Sh3yl1, Sim1, Slc12a7, Slc1a3, Slc1a7, Gda, Slc25a35, Slc25a38, Slc26a7, Slc2a13, Slc30a1, Slc35f1, Slc35f4, Slc4a1ap, Slc5a8, Slco2a1, SLCO6A1, Smagp, Snx33, Spef1, Spink8, Spint1,
Stk38, Styxl2, Suclg2, Surf6, Syce2, Syt9, T, Taar9, TAS2R16, Tbc1d21, Tent5b, Tfap2c, Tfap2d, Tgfb1, Tlcd2, Tmem119, Tmem179b, Tmem200a, Tmem236, Tmem95, Tnc, Tnfsf15, Tnfsf4, Tnfsf8, Toe1,
Tollip, Tpsg1, Trpc3, Trpc7, Tsga13, Txndc12, Ugt2a2, Unc5d, Utp18, Utp23, Vwa3a, Wfdc1, Wiz, Wt1, Xpo1, Ypel1, Zbtb8a, Zbtb8b, Zdhhc12, Zfp207, Zfp28, Zfp428, Zfp641, Zfp92, ZNF7
